# ZNF541 (zinc finger protein 541)

Organism: Homo sapiens
Source: ChEA3 tissue library, breast
Content: genes co-expressed with the factor in samples of this tissue

Co-expressed genes (300):
NEUROG2, IGHV3-13, HES6, ABCA17P, DRD4, MTCYBP4, RP11-32D4.1, LRRC26, RP11-599B13.9, KLHL35, ISYNA1, SLC2A4RG, CTD-2542C24.14, KLK12, SRPK3, RP11-30B1.1, UCP3, KRTAP5-1, RECQL4, AMIGO3, ABHD11, ANO8, SLC27A3, REC8, IGKJ4,
AC092013.1, VPS28, PPP1R37, DGKZ, PPP2R3B, VPS9D1, TRAPPC14, IL17RE, PLA2G5, SAP25, TNK1, RP6-43L17.1, TRAV38-1, PARP10, RP11-1070B7.2, RBBP8NL, RP11-241K18.2, PPP1R16A, AC093838.4, RP11-244B22.7, SLC37A1, VPS16, RP11-496H1.1, ZNF362, FBXL6,
PVALEF, SCTR, UBE2Q2P1, PIDD1, PRSS30P, ICAM3, SSPOP, COG7, SOAT2, DIPK1B, SEMA4A, RPL12P34, TRGC1, AXIN1, LRRC45, GDAP1L1, SLC4A3, RP11-40A7.2, RP11-346E8.1, UBQLN4P2, CFAP74, CTD-2134P3.2, USP42, TIPE1, HMGN2P28,
PLEKHG4, IZUMO4, RP11-639F1.2, CTD-2542C24.2, KRTAP24-1, WIZP1, DUX4L26, RP11-214J9.1, RP11-188C12.2, SDCBP2P1, ANO9, RP11-32B5.5, PRSS46P, FER1L5, IL17RC, OBSL1, ATG9B, UBE2Q2P16, RBM22P13, RP11-550A9.1, NALF2, TEX22, BATF, HMBOX1, RP11-810O3.2,
CST9LP1, ATP13A1, RP4-635A23.4, MAPKAPK2, CTD-2017C7.3, GRAMD4P5, RPL21P116, AHCYP3, RP1-153P14.3, RP11-106M3.2, RP11-136I14.3, RP11-256K7.1, PROX2, CICP5, RP11-319C21.1, GU182352.1, AC098828.3, CDY1, GJA6P, AC008746.10, AC110299.5, RGS8, OR6Q1, DNPEP, RP11-144G6.13,
SNRPCP1, DUX4L17, RHPN1, AC068042.1, RP11-211N8.6, TRPC7, FGFR3P1, OR4C3, PLEKHM3, CTD-3187F8.12, TBX6, UGT1A13P, DUX4L37, TMEM198, ACTL8, AC092651.1, NANOGP7, PLEKHG5, STK25P1, CEACAM21, IGLVIVOR22-2, KRTAP9-7, NT5C1A, HAUS8P1, B4GALNT4,
OR6K6, LL22NC03-22A12.9, AC009892.2, RP11-541H12.1, IGHV1-14, CTD-2533K21.2, RP11-314N2.2, AP5Z1, CCT8L2, LL22NC03-48A11.14, SLC25A3P1, AC005034.2, EXOSC4, RP11-815I9.3, RP1-48J14.1, KRT8P27, SBK2, RESP18, ZNF652P1, UNC93B8, ATP5PBP6, RP11-81A22.5, HMGB1P20, GAS2L1, RCC2P8,
RP11-174E22.2, SOCS2P1, OR10AH1P, NOL3, RP11-560A7.1, TBC1D10B, RP11-66N11.6, RP11-182E14.1, RP13-254B10.1, B3GNT6, DUX4L27, RP11-270M14.1, CCER1, SPDEF, MTCYBP19, ABCA3, IRF7, ATG14, YBX2, SLC22A13, RP11-166N6.1, RP11-339B21.8, RP11-162O12.1, RP11-196G18.1, UNC93B2,
AC005255.5, RP11-552O4.2, RP11-452D2.1, ST6GALNAC6, EEPD1, CCT8L1P, EXOC7P1, RP11-192B18.1, GRIN1, CTC-425K20.1, TEX11, CTC-339O9.2, CT47A6, BECN2, DLGAP3, ZNF33CP, RP11-934B9.3, GS1-466O4.3, SHCBP1L, OR3A3, RP11-12P19.2, SH3GL1P3, RP11-347C12.12, TSNARE1, TMEM86B,
GRID1, TRGJP2, CACNA2D2, DNAAF8, FDPSP8, RP11-1042B17.4, GAPDHP75, AC013470.6, BEND5, FKBP4P2, PNKP, RPL23AP14, KRT18P50, AARS1P1, RP1-37E16.12, GNB2, AKT1, SPAG11A, SIGIRR, RP11-820I16.2, RP11-486E2.1, CICP26, KY, GIMD1, HLA-DRB6,
ST13P11, MTND6P19, RP13-177J6.3, CABP2, CCDC200, RP11-390F4.2, RNF31, PRRT1, ZKSCAN5, JAKMIP2, RP11-26C10.1, ASPSCR1, ACE3P, MAF1, PCDHGA8, RSU1P2, OR52H1, AC027612.1, RP11-312J18.7, NR2E3, CUL9, PLA2G4F, IGHVII-53-1, RPL21P13, CIMAP1D,
RP11-291C6.1, ASPG, TAF6, CLCNKB, OR51F1, AC093724.2, RP11-192M23.1, HMGN1P32, OR4C45, BRF1, REN, RP11-591L14.1, CDK11A, ZNF682, AMMECR1LP1, GS1-124K5.9, RPL9P3, COX7A2P2, RABEP2, PRDX2P1, AC016700.4, CACNB3, IGHG3, RBM22P5, COX15
